Ypel2
Mus musculus, miEAA, miRTarBase mature

microRNAs (3):
mmu-miR-3473d, mmu-miR-674-5p, mmu-miR-669f-3p
